Organism: Homo sapiens
Source: Harmonizome dataset HMDB Metabolites of Enzymes
Set type: metabolite
Association: protein-metabolite associations by manual literature curation
Measurement: association by literature curation

Genes (8):
GLA, AKR1B10, GALK1, GALC, LCT, GALK2, GLB1, AKR1B1

Set: Beta-D-Galactose
A D-galactopyranose having beta-configuration at the anomeric centre. (Chemical Entities of Biological Interest Ontology, CHEBI_27667)
Link: http://www.hmdb.ca/metabolites/HMDB03449
